Organism: Homo sapiens
Source: ChEA3 tissue library, brain
Content: genes co-expressed with the factor in samples of this tissue

Co-expressed genes (300):
SOFU1, AC002542.2, AC080002.1, HIGD1AP12, RP11-616K6.1, MAZ, EEF2, RP11-667M19.9, ATXN2L, FSCN1, TRIM28, SF3A2, GBA1, CTD-3131K8.1, FASN, TTYH3, PBX2, CNOT12, CNTFR, RP11-317N8.4, USP19, STRN4, DPYSL5, PLPPR3, LMNB2,
ZMIZ1, AKT1, PRRC2A, BAG6, RAI1, GCNT1P2, FADS2, WDR6, SF1, SCRIB, FBRS, CARM1, DCHS1, AGRN, LLGL1, POLR2A, NEO1, MRPS2, EFNA2, PTPRS, TMEM132A, ILF3, PLXNA1, SREBF2, U2AF2,
SMARCA4, CACNA1H, YBX1, ARHGEF18, SBK1, BCL9L, MARCKSL1, GANAB, PLXNB2, EIF4G1, DBN1, TSSK5P, UBTF, PPAN-P2RY11, UBAP2L, HNRNPUL1, TUBB, VANGL2, KHSRP, CHERP, TNRC18, H1-10, GRAMD1A, AC007283.4, PRKCSH,
FBXL19, PKN1, TP53I11, SEC16A, HS6ST1, PTPRF, CSNK1E, MTA1, AL034550.1, VPS52, KDM6B, TMEM259, RAVER1, DPYSL3, SRCAP, PSMD3, SENP3, SEPTIN9, GOLGA2P7, MMP15, MAST2, CACNG4, CPSF7, ZNF512B, DOT1L,
CAMSAP3, NT5DC2, DLGAP4, CELSR2, IGLON5, UBA1, HMGA1, CIZ1, RUSF1, CELF3, MAGED4B, ARHGAP33, TCF3, SLC7A5, NUTM2A, SEC61A1, MARCHF4, SRC, CELSR3, LTBP4, DAG1, CDC42BPB, CDH24, ZFAND3, TLCD3B,
LPCAT1, ABL1, ZNF865, WIZ, NSD2, SBF1, BRD2, LASP1, POM121, PRR12, DHCR24, CCDC85C, LRP5, ARHGDIA, TSPAN18, PLCG1, SLC4A2, VN1R46P, ISLR2, SEMA6C, VAC14, HCFC1, NLGN2, EIF3C, FAM171A2,
MGRN1, SSRP1, PODXL2, MTCL2, GNB1, CPSF1, REPIN1, EIF4A1, PRRC2B, EWSR1, SELENON, NOTCH1, GNB2, TRAP1, DUSP4, HDGF, NECTIN1, SYNGAP1, EIF3B, SLC7A1, POLD1, GRIN2D, OBSL1, HDLBP, DPYSL4,
FUS, RGMB, GPAT4, GNAS, APC2, PRR36, NUP62, MANEAL, PTBP1, CD276, CTDNEP1, EVL, NOTCH3, LDB1, CALR, CRMP1, SRRM2, TUBB3, FBRSL1, DVL3, PPP1R18, DDR1, RAC3, CAD, KLHL17,
MCL1, SCAP, CIC, HYOU1, RPL8, KIF21B, SGTA, NUP188, MIDN, TSPAN17, SHMT2, SDK1, ZBTB12, SLC35E2B, DTX4, ARVCF, SCAF1, INTS1, ZNF664, CHD4, MGAT4B, SCAMP2, KDELR1, P4HB, RNF40,
MEN1, GPR45, TUBB2B, MEX3A, ZFTA, RP11-644F5.10, CTD-3018O17.5, SLC39A7, RP11-465I4.3, EFS, ADAMTS7, NES, MBD6, PFKFB1, LARP1, GJD3, GPC2, GTPBP1, ZNF219, LRRC4B, MATCAP1, RP11-508N22.6, KDM1A, TBC1D20, INA,
MLLT1, SCARF2, PPDPF, SH3PXD2B, TESK1, GCN1, GPSM1, FZR1, NCOR2, LRRC59, BLTP2, CDHR5, KDM5C, AMOTL1, ULK1, KDM4B, G6PD, PYCR1, TRAF4, SYMPK, LSS, DCAF15, KLF17P2, CRACD, SBNO2,
ACTG1, UPF1, TRAF7, MICALL1, VARS1, ZYX, PPP1R14B, PIK3R3, CRAMP1, CCAR2, RAPGEF1, PSMD2, DLG5, XPO6, AP3D1, PCNX3, NEURL4, NXPH4, L1CAM, GNAI2, ALKBH5, CDK16, FLII, BHLHA15, VAT1

Transcription factor: FOXK2 (forkhead box K2)
